CDK16
Homo sapiens, Harmonizome dataset PhosphoSitePlus Substrates of Kinases

cyclin-dependent kinase 16. The protein encoded by this gene belongs to the cdc2/cdkx subfamily of the ser/thr family of protein kinases. It may play a role in signal transduction cascades in terminally differentiated cells; in exocytosis; and in transport of secretory cargo from the endoplasmic reticulum. This gene is thought to escape X inactivation. Alternative splicing results in multiple transcript variants encoding different isoforms. [provided by RefSeq, Dec 2009] (NCBI Entrez Gene Database, 5127)

Link: http://www.ncbi.nlm.nih.gov/gene/5127
Set type: kinase
Association: substrate-kinase associations from low-throughput or high-throughput phosphoproteomics data
Measurement: association by data aggregation

Genes (2):
NSF, PRKAR1A
